Transcription factor: SNAPC4 (small nuclear RNA activating complex polypeptide 4)
Species: Homo sapiens
Database: ChEA3 tissue library, muscle
Content: genes co-expressed with the factor in samples of this tissue

Co-expressed genes (300):
ATP13A1, SMPD4, NDOR1, GMEB2, CSNK1G2, NCLN, STK11IP, MIER2, PCNX3, TRMT1, SLC35H1, CCAR2, GNB2, INPP5E, PPP6R1, FBXL6, UBE2J2, RAVER1, SLC38A12, REEP4, AP3D1, CNOT3, ENTR1, MAP1S, RPUSD1,
CTU1, DAZAP1, PTPN23, ATG4B, LMF2, ABCB8, KLHL17, ZNF513, SLC25A22, SUPT5H, AUP1, NOL6, CAPN15, CXXC1, ARHGEF1, LZTR1, AP2A1, C1orf159, TMEM39B, WDR4, SCAF1, ZMIZ2, ATAD3A, ZDHHC8, UPF1,
U2AF2, PUSL1, NACC1, TYK2, REXO1, MFSD12, AP2A2, LRCH4, ATAD3B, LRWD1, TOR2A, FZR1, ZNF598, CHERP, DUS3L, TBL3, SLC52A2, SNX8, TRABD, SIRT6, ARFGAP1, PES1, MOGS, COPE, INO80E,
FAAP100, XAB2, TRAPPC14, SYMPK, VARS1, RCE1, ZNF446, DCAF15, STARD3, LIME1, FBRS, PLOD3, TRMT61A, NAT9, OTUD5, TTLL12, WIZ, KLF16, SLC27A4, GMPPA, ZDHHC18, CSK, IMPDH1, RBM42, MINK1,
TRIM28, GAS2L1, TRPC4AP, SEC24C, SPHK2, MLLT1, DPH7, NSMF, TARBP2, RHBDD3, SLC75A1, MEN1, THOP1, TNPO2, RBM10, PRKCSH, PNKP, LRRC14, TMEM222, FARSA, ZNF777, UBA1, ARHGDIA, GATAD2A, SRM,
TMEM259, TAF6, TRMT2A, AMPD2, RAB35, RUSC1, DDX56, ANAPC2, PPAN, CHMP1A, MSTO2P, NCDN, TOP3B, ARMC7, ESS2, CLASRP, HNRNPUL2-BSCL2, RTEL1, KCTD5, MED15, BAIAP2, ENTREP3, MGRN1, CAD, CBARP,
HIRA, ATN1, CENPT, ATXN2L, AAMP, STX1A, LRFN4, RPS6KA4, ZNF212, TBC1D10B, SCAMP3, GIT1, COLGALT1, PSME3, KMT2B, ADISSP, ENTPD6, ZNF707, DGKQ, NOC4L, SKIC2, TBC1D10A, POLR2E, FKBP8, TMEM184B,
CLCN7, PPP4C, MED16, GRINA, LEMD2, SF3A2, CNTROB, IRF3, SLC9A5, TMEM214, ACD, DCTN1, ADAT3, RIPOR1, CEP131, GRWD1, COASY, PIAS3, SNAPC2, SLC2A6, ASB6, AP2M1, NLE1, PRR22, SIRT7,
GLI4, MED22, SCYL1, KHSRP, SPPL2B, SUPT6H, TAOK2, RBCK1, DHX37, ARMC6, CDK9, RRP9, PIGQ, BYSL, RMDN3, QSOX2, TAF1C, SLC35C1, TBC1D9B, CANT1, E4F1, SLC66A1, SCRIB, PIEZO1, SH3GL1,
PHRF1, B3GAT3, PTDSS2, OGFR, TELO2, FBF1, ALG3, EIF5A, CSNK1D, SIN3B, ZDHHC12, ZNF653, RHOT2, ATP6V0C, RNF25, ZC3H7B, CARMIL2, AMDHD2, PPRC1, NADK, VAV2, MSTO1, ZMYND19, SHKBP1, CLPTM1,
SEC16A, SDF4, POM121, MLF2, B4GALT7, ZNF282, KRI1, HMG20B, NELFB, ANKS6, STRN4, TMEM175, RANGAP1, MAP3K11, LRRC8A, YKT6, RUSF1, WDR46, RANBP3, AXIN1, MTG1, FBXW9, SCAMP4, FHIP2B, ARFIP2,
TRAPPC1, SMYD5, NOP2, SSBP4, SPATA2L, DXO, GPAA1, COPS6, NOC2L, HGS, BRAT1, CCDC137, SYVN1, POM121C, ANKRD13B, SF3B2, CDR2L, NRBP1, TMEM86B, ARHGAP39, PNPLA6, BRD9, PRPF19, CAPN1, MTA1
